Organism: Homo sapiens
Source: Human Phenotype Ontology gene annotations

Genes with this phenotype in their diseases (1):
- TLR7 (toll like receptor 7): systemic lupus erythematosus 17 (OMIM:301080, 1/3)

Phenotype: Myelitis
Inflammation of the spinal cord.
Identifier: HP:0012486
Synonyms: Inflammation of spinal cord
Parent terms: is a Abnormal spinal cord morphology; is a Neuroinflammation
